# Azinphos-methyl CTD 00005460

Organism: Homo sapiens
Source: Enrichr library DSigDB
Set type: genes related to a drug: targets, kinase assay hits, perturbation signatures and literature links
Resource: http://tanlab.ucdenver.edu/DSigDB/DSigDBv1.0/

Genes (21):
- PPARG (peroxisome proliferator activated receptor gamma)
- ESR1 (estrogen receptor 1)
- PLK1 (polo like kinase 1)
- CYP19A1 (cytochrome P450 family 19 subfamily A member 1)
- CYP3A4 (cytochrome P450 family 3 subfamily A member 4)
- TDP1 (tyrosyl-DNA phosphodiesterase 1)
- MAPT (microtubule associated protein tau)
- HPGD (15-hydroxyprostaglandin dehydrogenase)
- KAT2A (lysine acetyltransferase 2A)
- PRMT1 (protein arginine methyltransferase 1)
- AR (androgen receptor)
- PPARD (peroxisome proliferator activated receptor delta)
- ACHE (acetylcholinesterase (Yt blood group))
- ALOX15 (arachidonate 15-lipoxygenase)
- VDR (vitamin D receptor)
- MAPK1 (mitogen-activated protein kinase 1)
- HSD17B10 (hydroxysteroid 17-beta dehydrogenase 10)
- ALDH1A1 (aldehyde dehydrogenase 1 family member A1)
- NFE2L2 (NFE2 like bZIP transcription factor 2)
- WRN (WRN RecQ like helicase)
- IL1B (interleukin 1 beta)
